Organism: Homo sapiens
Source: Human Reference Atlas ASCT+B tables
Organ: allen brain
References: Siletti, Kimberly et al. 2022. "Transcriptomic diversity of cell types across the adult human brain." bioRxiv. https://doi.org/10.1101/2022.10.12.511898; https://doi.org/10.1101/2022.10.12.511898

Gene markers (3):
- ISL1 (ISL LIM homeobox 1)
- RNF220 (ring finger protein 220)
- SIX3 (SIX homeobox 3)

Cell type: Splat_393, allen brain
Located in: brain
